EMX1 (empty spiracles homeobox 1)
Homo sapiens, ChEA3 tissue library, innate immunity

Content: genes co-expressed with the factor in samples of this tissue

Co-expressed genes (300):
RAP1GAP, CLDN1, CYP4F2, PHOSPHO1, SLC9A5, TPRG1, DUOXA2, TMEM45B, TACSTD2, IL1RAP, B3GNT6, NPR1, CDR2L, CD226, GPT, HR, SLC25A25, CD1A, FFAR4, SPN, MAN1C1, CD1B, RHO, DUOX1, DUOX2,
QPRT, MFSD6, SLC27A3, PRSS3, ISYNA1, TRPV1, DUOXA1, CSF1, TAL1, TAPT1, XKR3, ESPNL, CAPN11, AQP3, MID2, GCSHP4, GALNT12, ITPRIPL1, SLC30A3, NDRG2, RRP1B, PALD1, CTNNAL1, CD1E, KIAA1671,
PRAG1, C1orf115, PRR15, DCANP1, SPINT1, CLEC10A, C10orf105, EPS8L2, RAB15, FKBP1B, ADAM12, CPNE6, TIFAB, CASS4, CARD9, VIT, FOXQ1, ANKS6, TSPAN17, NXF4, GJB6, GUCA1A, PPP1R13B, BTG2, FURIN,
RP11-690D19.4, KRT77, RP11-863N1.4, FCER2, IL36R, KIFC2, SELENON, MPTX1, SLC25A3P1, KRT76, TIE1, ANKRD66, SPR, RFXAP, MYORG, SLC30A4, DLX3, SLC12A9, MYH14, EVL, KRT78, CCDC88B, RBMS2, POLD1, TXNDC2,
RBPMS2, BMS1P12, TTC9C, RP11-38O14.5, CRABP2, ROGDI, ACP3, HOMER2, FGL2, KCNK6, ATP2B3, APOL4, RP5-850E9.3, ALOX15, KHDC1L, FHOD1, AC009133.22, MOCOS, KRT3, TIPE3, PRPS1, XKRX, OSM, LRRK1, TMEM273,
PLCB2, AC019185.2, ELK1P1, ENTREP1, COL11A2, RAB33A, RASSF7, GPX3, MIR1199, ABCB9, CES4A, DHRS2, AKAP5, BLTP2, GPD1L, STK38L, FAM187B2P, PPP1R16A, GASK1A, PPM1F, GSN, KCTD17, EGR2, PRRX2, SLC35F3,
ZBTB46, NHSL3, ARHGEF15, NAGPA, AC139712.2, KRT1, FCER1A, ST6GALNAC6, TRIM10, KCNH4, CLDN3, ACOT7, RASL10A, GFOD1, LSR, AQP7P1, MMP12, LRRC28, SLC9A7, CCDC182, FUT7, VSTM2L, FOXJ2, TRIM54, TRIM15,
RP11-229P13.27, PTPRO, GALNT18, PCDH1, STK32C, DNAJC5G, CLCA4, FCHO1, OVOL1, CLEC4A, APOC4-APOC2, FOXE3, CMTM8, ASAP1, MPL, ATP1B2, RRS1, CSNK1G2, EMB, HPS5, SPINT2, SHPK, NXPH3, STIM2, SSH3,
SUFU, APOBR, DIAPH1, PELI3, RFLNB, PER2, WDFY4, SLFNL1, STAC2, CTTNBP2, MLXIPL, BLOC1S6, RP4-604G5.3, MYRF, VDR, CD74, VCL, ITIH6, PALLD, LIPA, CISH, NIPAL1, MTCYBP23, MRTFA, TMEM102,
DPP9, OCSTAMP, RYK, DPP3P2, FAM53A, CA5AP1, NDUFA1, RP11-550A18.1, CXCR2P1, PPM1M, TAX1BP3, RHPN1, LRRC8B, DUXAP2, ADAM15, AL513523.1, AL513523.2, AC006427.2, PDLIM4, LPP, NUDT4, CEBPA, GADD45A, SLC25A39P1, DUXAP5,
RP4-595K12.1, GDF9, CYP2A7, MTND5P32, SEMA7A, HMX3, CREBL2, BCAN, GABRA4, TEKTIP1, ATXN1, MTND2P39, NMNAT3, ZNF528, TSC22D4, RP11-404P21.8, OR10A4, TBKBP1, CCSAP, SEPHS1, EPHA10, BSNDP1, ARHGAP9, TSKS, MFNG,
AIRE, PITPNM1, NAAA, CHCHD7, GDPD5, GARIN3P1, MTCYBP28, RBPJ, UTF1, FABP3, TSPAN32, RAMP1, BDKRB2, CCNH, FRG2LP, BRICD5, ZBTB7B, AGPAT1, ZNF366, JUP, RP11-326I11.1, HGD, TRABD2A, ADAMTSL4, OR8A1
